Organism: Homo sapiens
Source: Enrichr library Enrichr Users Contributed Lists 2020
Set type: gene lists contributed by users
Resource: https://maayanlab.cloud/Enrichr

Genes (299):
ABHD13 ABL2 ACER3 ACSL1 ACSL4 ACTR1A ACTR2 ADAM9 ADAMTS3 ADCY3 ADD3 ADGRG3 AGFG1 AGTPBP1 AIG1 ALOX5 ALOX5AP ANKRD22 ANKRD28 ANKRD50 ANKS1A ANXA1 AP1G1 APH1B ARMCX3
ARPC5 ATL3 ATP11B ATP6V1C1 ATP9A AZI2 B3GNT5 BAZ1A BCAP31 BCL2A1 BMX BNIP2 CA4 CAPZA1 CAST CCP110 CCPG1 CD164 CD177 CD55 CDADC1 CDC73 CDKN2D CEACAM1 CEACAM5
CEACAM6 CEACAM7 CEBPZOS CHMP2B CHSY1 CKAP4 CLEC4D CLINT1 CMAHP CMTM4 CNIH4 COPA CPD CSGALNACT2 CTR9 CYP19A1 CYP1B1 CYSTM1 DACH1 DBNL DHCR7 DHRS9 DICER1 DLC1 DNAJC4
DPY19L3 DYM DYNC1I2 EDNRB EMC2 EMILIN2 ENTPD7 ETS2 EXOSC4 FAM217B FAR1 FBN1 FBXW2 FCER1G FCRL1 FCRL2 FEM1C FERMT3 FGF13 FGR FIG4 FKBP15 FLNB FLOT1 GADD45A
GALNT2 GAPDH GCA GK5 GM2A GNAQ GNS GPI GPR84 GYG1 HBEGF HDHD2 HGF HIF1A HIP1 HK3 HOOK3 HPGD HPRT1 HS3ST3B1 HTT IFNAR1 IL10 IL1RAP INSIG2
IPO11 ITGAM JMJD6 KCTD9 KIF16B KIF3C KLF7 KPNA4 KRAS LAMB3 LAMTOR5 LDHA LDLRAD4 LGALS8 LGR4 LILRA1 LILRA2 LILRA3 LILRA4 LILRA5 LILRA6 LILRB1 LILRB2 LILRB5 LIMS1
LPCAT2 LRRFIP2 LRRN1 MACF1 MAFG MAP2K6 MAPK14 MAPRE1 MARCO MAVS MERTK MKNK1 MLKL MLLT1 MMGT1 MMP9 MR1 MT1X MT2A MTMR1 MYCT1 MYL12A MYL12B NCKAP1L NDRG1
NEDD4 NEK9 NEXN NKG7 NLRC4 NLRP12 OPLAH OSCAR OSM P2RY1 PAG1 PCGF3 PCOLCE2 PCYT1A PDE4D PDGFC PDSS1 PEF1 PFKFB2 PFKFB3 PGD PGPEP1 PHACTR2 PJA2 PLAC8
PLB1 PLCH1 PLEC PLP2 PLSCR1 POR PPM1M PPP1R3D PRDM5 PRKAR1A PRKAR2A PRMT2 PSG1 PSG3 PSG4 PSG6 PSG7 PSG8 PSG9 PSTPIP2 PTPN1 PTPN22 QSOX1 QTMAN RAB1A
RAB33A RAB3GAP2 RAP1B RAP1BL RBMS1 RHOU RLIM ROCK1 S1PR1 SAMSN1 SCAI SDHAF3 SDHC SEC24A SECISBP2L SERPINB1 SESN2 SFT2D2 SFXN1 SGTB SH3BP5 SIPA1L2 SKAP2 SKIL SLA
SLC1A3 SLC25A24 SLC25A28 SLC25A40 SLC51A SLCO4C1 SMPDL3A SNX18 SNX3 SORT1 SRF ST6GALNAC3 STK3 STOM STRN SYTL3 TBC1D8 TBC1D8B TCAIM TDRD9 TFDP1 TFDP3 THBS1 TIPARP TMED5
TMED8 TMEM120A TMEM260 TMLHE TMOD3 TNFSF13B TPM3 TPM4 TRIB1 TRMT6 TRPS1 TRPV2 UBE2H UEVLD UPP1 USP47 VPS35 WDR1 YWHAZ ZDHHC20 ZDHHC3 ZNF281 ZNF438 ZNF445

Gene list: genes T1T2
